Trandolapril Action Pathway
Mus musculus, SMPDB, Enrichment Map gene sets

Identifier: SMP0000157
Note: members projected from human orthologs

Genes (2):
Ace, Agt
